GO0031307 integral to mitochondrial outer membrane
Homo sapiens, miEAA, miRWalk GO mature

microRNAs (32):
hsa-miR-1-3p, hsa-miR-10a-5p, hsa-miR-124-3p, hsa-miR-125a-5p, hsa-miR-125b-5p, hsa-miR-145-5p, hsa-miR-155-5p, hsa-miR-15a-5p, hsa-miR-16-5p, hsa-miR-17-5p, hsa-miR-186-5p, hsa-miR-197-3p, hsa-miR-200a-3p, hsa-miR-203a-3p, hsa-miR-21-5p, hsa-miR-221-3p, hsa-miR-24-3p, hsa-miR-26a-5p, hsa-miR-26b-5p, hsa-miR-320a-3p, hsa-miR-324-3p, hsa-miR-335-5p, hsa-miR-34a-5p, hsa-miR-370-3p, hsa-miR-375-3p,
hsa-miR-484, hsa-miR-505-3p, hsa-miR-615-3p, hsa-miR-760, hsa-miR-877-3p, hsa-miR-92a-3p, hsa-miR-99a-5p
